microRNA set: GO0006309 apoptotic dna fragmentation
Species: Mus musculus
Database: miEAA, miRWalk GO mature

microRNAs (14):
- mmu-miR-181b-5p
- mmu-miR-451a
- mmu-miR-425-5p
- mmu-miR-449a-5p
- mmu-let-7c-5p
- mmu-miR-221-3p
- mmu-miR-181a-5p
- mmu-miR-31-5p
- mmu-miR-503-5p
- mmu-miR-541-5p
- mmu-miR-7b-5p
- mmu-miR-9-5p
- mmu-miR-709
- mmu-miR-17-5p
